Organism: Homo sapiens
Source: DisGeNET, all sources
Class: Disease or Syndrome

Score 0.3 or more (15):
- DDIT3 (DNA damage inducible transcript 3)
- EDN1 (endothelin 1)
- F2 (coagulation factor II, thrombin)
- VIM (vimentin)
- NES (nestin)
- NPHS2 (NPHS2 stomatin family member, podocin)
- ALB (albumin)
- AGT (angiotensinogen)
- DES (desmin)
- EDNRB (endothelin receptor type B)
- ICAM1 (intercellular adhesion molecule 1)
- ITGB2 (integrin subunit beta 2)
- REN (renin)
- SOD1 (superoxide dismutase 1)
- HPSE (heparanase)

Score 0.1 to 0.3 (24):
LAMB2, HAVCR1, ANGPT1, ANGPT2, CD36, CD59, CX3CR1, CYP3A5, CYP11A1, CYP27B1, ACE, CFH, IL1B, LRP2, NPPA, NPPB, CCL1, CCL7, CX3CL1, SREBF2, STAR, PTPRU, PDPN, CYP3A43

Score below 0.1, mostly text-mined (29):
- APOA1 (apolipoprotein A1)
- NPHS1 (NPHS1 adhesion molecule, nephrin)
- TGFB1 (transforming growth factor beta 1)
- ACTB (actin beta)
- CLDN7 (claudin 7)
- CST3 (cystatin C)
- CTSL (cathepsin L)
- CYP2C19 (cytochrome P450 family 2 subfamily C member 19)
- HBEGF (heparin binding EGF like growth factor)
- EDNRA (endothelin receptor type A)
- GATA3 (GATA binding protein 3)
- NDST1 (N-deacetylase and N-sulfotransferase 1)
- MYOC (myocilin)
- PIK3CA (phosphatidylinositol-4,5-bisphosphate 3-kinase catalytic subunit alpha)
- PIK3CB (phosphatidylinositol-4,5-bisphosphate 3-kinase catalytic subunit beta)
- PIK3CD (phosphatidylinositol-4,5-bisphosphate 3-kinase catalytic subunit delta)
- PIK3CG (phosphatidylinositol-4,5-bisphosphate 3-kinase catalytic subunit gamma)
- SALL1 (spalt like transcription factor 1)
- CCL13 (C-C motif chemokine ligand 13)
- STAT3 (signal transducer and activator of transcription 3)
- STAT5A (signal transducer and activator of transcription 5A)
- TRPC6 (transient receptor potential cation channel subfamily C member 6)
- VEGFA (vascular endothelial growth factor A)
- TNFSF10 (TNF superfamily member 10)
- SGPL1 (sphingosine-1-phosphate lyase 1)
- CLDN1 (claudin 1)
- OLFM1 (olfactomedin 1)
- LGALSL (galectin like)
- NSD3 (nuclear receptor binding SET domain protein 3)

Disease: Nephrosis
UMLS: C0027720
